Disease: familial focal epilepsy with variable foci 1
Species: Rattus norvegicus
Database: Rat Genome Database disease ontology annotations
Description: A familial focal epilepsy with variable foci that is characterized by focal seizures arising from different cortical regions in different family members and that has material basis in heterozygous mutation in the DEPDC5 gene on chromosome 22q12.
Identifier: DOID:0081421
Synonyms: FFEVF1; partial epilepsy with variable foci
Parent terms: is a familial focal epilepsy with variable foci
Evidence codes: ISO sequence orthology

Genes annotated directly (5):
- Clcnkb (chloride voltage-gated channel Kb): ISO from ClinVar PMID:20810575
- Depdc5 (DEP domain containing 5, GATOR1 subcomplex subunit): ISO from OMIM; ISO from ClinVar PMID:16199547; ISO from CTD PMID:23542697
- Nprl2 (NPR2-like, GATOR1 complex subunit): ISO from CTD
- Nprl3 (NPR3-like, GATOR1 complex subunit): ISO from CTD; ISO from ClinVar PMID:25741868
- Scn3a (sodium voltage-gated channel alpha subunit 3): ISO from ClinVar PMID:25741868
